Set: GO:0000803
Species: Homo sapiens
Database: Enrichr library Jensen COMPARTMENTS
Set type: proteins located in a subcellular compartment
Resource: http://compartments.jensenlab.org/

Genes (23):
- BIRC2 (baculoviral IAP repeat containing 2)
- CDK2 (cyclin dependent kinase 2)
- DNMT3A (DNA methyltransferase 3 alpha)
- EED (embryonic ectoderm development)
- ESCO2 (establishment of sister chromatid cohesion N-acetyltransferase 2)
- H2AX (H2A.X variant histone)
- MACROH2A1 (macroH2A.1 histone)
- MACROH2A2 (macroH2A.2 histone)
- MAEL (maelstrom spermatogenic transposon silencer)
- PBX4 (PBX homeobox 4)
- PLK4 (polo like kinase 4)
- RING1 (ring finger protein 1)
- RNF2 (ring finger protein 2)
- SIN3B (SIN3 transcription regulator family member B)
- SMARCB1 (SWI/SNF related BAF chromatin remodeling complex subunit B1)
- SMARCC1 (SWI/SNF related BAF chromatin remodeling complex subunit C1)
- SMC5 (structural maintenance of chromosomes 5)
- SMC6 (structural maintenance of chromosomes 6)
- SMCHD1 (structural maintenance of chromosomes flexible hinge domain containing 1)
- SUMO1 (small ubiquitin like modifier 1)
- SUZ12 (SUZ12 polycomb repressive complex 2 subunit)
- UBE2A (ubiquitin conjugating enzyme E2 A)
- UBE2B (ubiquitin conjugating enzyme E2 B)
